Organism: Homo sapiens
Source: Harmonizome dataset GO Biological Process Annotations 2025
Set type: biological process
Association: gene-biological process associations from curated gene annotations
Measurement: association by literature curation

Genes (9):
- ASCL2 (achaete-scute family bHLH transcription factor 2)
- IGF2 (insulin like growth factor 2)
- PDGFB (platelet derived growth factor subunit B)
- ZNF568 (zinc finger protein 568)
- ESRRB (estrogen related receptor beta)
- PKD1 (polycystin 1, transient receptor potential channel interacting)
- TFEB (transcription factor EB)
- WNT7B (Wnt family member 7B)
- PRKD2 (protein kinase D2)

Gene set: embryonic placenta development
The embryonically driven process whose specific outcome is the progression of the placenta over time, from its formation to the mature structure. The placenta is an organ of metabolic interchange between fetus and mother, partly of embryonic origin and partly of maternal origin. (Gene Ontology, GO_0001892)
Link: http://amigo.geneontology.org/amigo/term/GO:0001892
